# brown fat cell differentiation

Organism: Macaca mulatta
Source: Gene Ontology annotations
Aspect: biological process
Evidence codes: IBA biological aspect of ancestor; IEA electronic annotation; ISS sequence or structural similarity

The process in which a relatively unspecialized cell acquires specialized features of a brown adipocyte, an animal connective tissue cell involved in adaptive thermogenesis. Brown adipocytes contain multiple small droplets of triglycerides and a high number of mitochondria.

Genes annotated directly (3):
- ADIG (adipogenin): involved in, IBA
- ADIPOQ (adiponectin, C1Q and collagen domain containing): involved in, ISS
- PPARG (peroxisome proliferator activated receptor gamma): involved in, ISS

Genes annotated directly: involved in, IEA (6):
- CEBPB (CCAAT enhancer binding protein beta)
- FFAR4 (free fatty acid receptor 4)
- PTGS2 (prostaglandin-endoperoxide synthase 2)
- SLC39A13 (solute carrier family 39 member 13)
- ZNF423 (zinc finger protein 423)
- ZNF516 (zinc finger protein 516)

Identifier: GO:0050873
Synonyms: brown adipocyte cell differentiation; brown adipocyte differentiation
Parent terms: is a fat cell differentiation
